ELOVL1 (Homo sapiens): relations recorded in MSigDB transcription factor motif sets

ELOVL1 has its expression controlled by ELF1; ETS2; ETV4; GABPA; GABPB2; HNF1A; JUN; LEF1; MYOD1; SMAD3; SP1; TCF3; TFAP2A.